GO term: guanyl ribonucleotide binding
Species: Homo sapiens
Database: Gene Ontology annotations
Description: Binding to a guanyl ribonucleotide, any compound consisting of guanosine esterified with (ortho)phosphate or an oligophosphate at any hydroxyl group on the ribose moiety.
Identifier: GO:0032561
Parent terms: is a guanyl nucleotide binding; is a purine ribonucleotide binding
Child terms with annotated genes: GTP binding (332); GMP binding (3); GDP binding (63); cGMP binding (13); cyclic-di-GMP binding (1); 2',3'-cyclic GMP-AMP binding (2)
Aspect: molecular function
Further genes annotated only to more specific terms: 353
Evidence codes: IDA direct assay

Genes annotated directly (1):
- RRAGB (Ras related GTP binding B): enables, IDA PMID:22575674
